Relations of Homo sapiens NME3 in MSigDB transcription factor motif sets, through Pathway Commons

NME3 has its expression controlled by CDX2; POU2F1; PTF1A; ZIC2.